# sulfite reductase complex (NADPH)

Organism: Schizosaccharomyces pombe
Source: Gene Ontology annotations
Aspect: cellular component
Evidence codes: IBA biological aspect of ancestor; ISO sequence orthology

A multisubunit iron flavoprotein, which in yeast is composed of 2 alpha and 2 beta subunits. Catalyzes the reduction of sulfite to sulfide.

Genes annotated directly (2):
- met10 (sulfite reductase NADPH flavoprotein subunit): part of, ISO
- sir1 (sulfite reductase beta subunit Sir1): part of, IBA

Identifier: GO:0009337
Synonyms: sulphite reductase complex (NADPH)
Parent terms: is a intracellular protein-containing complex; is a catalytic complex
